# mmu-miR-19b

Organism: Mus musculus
Source: miRecords validated targets

Validated targets (4):
- Neurod1 (neurogenic differentiation 1): PMID 21781967
- Pten (phosphatase and tensin homolog): PMID 21972292
- LOC100048439: PMID 17575136
- Mylip (myosin regulatory light chain interacting protein): PMID 17575136
